# osteoblast differentiation

Organism: Homo sapiens
Source: miEAA, miRPathDB GO Biological process mature

microRNAs (49):
hsa-miR-126-3p, hsa-miR-451a, hsa-miR-124-3p, hsa-miR-29b-3p, hsa-miR-145-5p, hsa-miR-9-5p, hsa-miR-29a-3p, hsa-miR-326, hsa-miR-494-3p, hsa-miR-378a-3p, hsa-miR-339-3p, hsa-miR-548aq-3p, hsa-miR-34a-3p, hsa-miR-548x-3p, hsa-miR-223-3p, hsa-miR-381-3p, hsa-miR-200a-3p, hsa-miR-140-5p, hsa-miR-138-5p, hsa-miR-548l, hsa-miR-135b-5p, hsa-miR-548aj-3p, hsa-miR-23a-3p, hsa-miR-6740-5p, hsa-miR-206,
hsa-miR-6814-3p, hsa-miR-331-3p, hsa-miR-218-5p, hsa-miR-34a-5p, hsa-miR-6872-5p, hsa-miR-204-5p, hsa-miR-19a-3p, hsa-miR-29c-3p, hsa-miR-199a-3p, hsa-miR-449a, hsa-miR-100-5p, hsa-miR-452-5p, hsa-miR-214-3p, hsa-miR-17-5p, hsa-miR-200c-3p, hsa-miR-26a-5p, hsa-miR-135a-5p, hsa-miR-125b-5p, hsa-miR-548ae-3p, hsa-miR-203a-3p, hsa-miR-548n, hsa-miR-22-3p, hsa-miR-1-3p, hsa-miR-34c-5p
